Organism: Mus musculus
Source: Alliance of Genome Resources curated wild-type expression
Aspect: anatomical structure

Genes expressed here (2):
- Prkn (parkin RBR E3 ubiquitin protein ligase): (TS28, immunohistochemistry) PMID:11675120
- Usp8 (ubiquitin specific peptidase 8): (TS28, immunohistochemistry) PMID:20633544

Structure: substantia nigra pars lateralis
Identifier: EMAPA:35837
Parent terms: part of substantia nigra
